Disease: asphyxiating thoracic dystrophy
Species: Xenopus laevis
Database: Alliance of Genome Resources disease annotations
Description: A bone development disease characterized by skeletal abnormalities and resulting in difficulty in breathing caused by mutations that result in ciliopathy.
Identifier: DOID:0050592
Synonyms: asphyxiating thoracic dystrophy (ATD); Jeune's syndrome; Jeune syndrome; Jeune thoracic dysplasia; Jeune thoracic dystrophy; short rib-polydactyly syndrome
Parent terms: is a polydactyly; is a syndrome; is a osteochondrodysplasia; is a Multiple Abnormalities
Child terms with annotated genes: short-rib thoracic dysplasia 18 with polydactyly (1); short-rib thoracic dysplasia 19 with or without polydactyly (2); asphyxiating thoracic dystrophy 2 (1); asphyxiating thoracic dystrophy 3 (1); asphyxiating thoracic dystrophy 4 (1); short-rib thoracic dysplasia 7 with or without polydactyly (1); short-rib thoracic dysplasia 10 with or without polydactyly (1); short-rib thoracic dysplasia 6 with or without polydactyly (2); short-rib thoracic dysplasia 13 with or without polydactyly (1); short-rib thoracic dysplasia 14 with polydactyly (1); short-rib thoracic dysplasia 9 with or without polydactyly (1)
Evidence codes: IEA electronic annotation

Associated genes (11):
- dync2h1.L (dynein, cytoplasmic 2, heavy chain 1 L homeolog): implicated via orthology, IEA based on DYNC2H1 (Hsa)
- dync2li1.S (dynein, cytoplasmic 2, light intermediate chain 1 S homeolog): implicated via orthology, IEA based on DYNC2LI1 (Hsa)
- dynlt2b.L (dynein light chain Tctex-type 2B L homeolog): implicated via orthology, IEA based on DYNLT2B (Hsa)
- dynlt2b.S (dynein light chain Tctex-type 2B S homeolog): implicated via orthology, IEA based on DYNLT2B (Hsa)
- fgf4.L (fibroblast growth factor 4 (heparin secretory transforming protein 1, Kaposi sarcoma oncogene) L homeolog): implicated via orthology, IEA based on FGF4 (Hsa)
- fgf4.S (fibroblast growth factor 4 (heparin secretory transforming protein 1, Kaposi sarcoma oncogene) S homeolog): implicated via orthology, IEA based on FGF4 (Hsa)
- ift52.L (intraflagellar transport 52 L homeolog): implicated via orthology, IEA based on IFT52 (Hsa)
- intu.S (inturned planar cell polarity protein S homeolog): implicated via orthology, IEA based on INTU (Hsa)
- KIAA0753.S (KIAA0753 S homeolog): implicated via orthology, IEA based on KIAA0753 (Hsa)
- nek1.L (NIMA-related kinase 1 L homeolog): implicated via orthology, IEA based on NEK1 (Hsa)
- nek1.S (NIMA-related kinase 1 S homeolog): implicated via orthology, IEA based on NEK1 (Hsa)

Further genes annotated to more specific terms (10):
- cep120.L (centrosomal protein 120kDa L homeolog)
- ift140.L (intraflagellar transport 140 L homeolog)
- ift172.L (intraflagellar transport 172 L homeolog)
- ift43.L (intraflagellar transport 43 L homeolog)
- ift80.L (intraflagellar transport 80 L homeolog)
- ift81.L (intraflagellar transport 81 L homeolog)
- ift81.S (intraflagellar transport 81 S homeolog)
- KIAA0586.L (KIAA0586 L homeolog)
- ttc21b.L (tetratricopeptide repeat domain 21B L homeolog)
- wdr35.S (WD repeat domain 35 S homeolog)
